Disease: mucopolysaccharidosis I
Species: Homo sapiens
Database: Rat Genome Database disease ontology annotations
Description: A mucopolysaccharidosis characterized by a deficiency of the lysosomal enzyme alpha-L-iduronidase.
Identifier: DOID:12802
Synonyms: alpha‑L‑iduronidase deficiency; Hurler Scheie Syndrome; IDUA-RELATED CONDITION; iduronidase deficiency disease; Lipochondrodystrophies; Lipochondrodystrophy
Parent terms: is a mucopolysaccharidosis
Child terms with annotated genes: Scheie syndrome (1); mucopolysaccharidosis Ih/s (1); mucopolysaccharidosis Ih (8)
Evidence codes: EXP inferred from experiment; IAGP association of genotype and phenotype; IDA direct assay; IEP expression pattern; IMP mutant phenotype; ISO sequence orthology; ISS sequence or structural similarity

Genes annotated directly (4):
- GLB1 (galactosidase beta 1): IAGP from ClinVar PMID:16314480
- HGSNAT (heparan-alpha-glucosaminide N-acetyltransferase): IAGP from ClinVar PMID:17033958
- IDUA (alpha-L-iduronidase): EXP from CTD PMID:11159948; IAGP from ClinVar; IAGP from ClinVar PMID:10215409; 46 more | treatment, IDA PMID:11172140; IDA PMID:15126990; IDA PMID:16860035; 9 more
- NAGLU (N-acetyl-alpha-glucosaminidase): IAGP from ClinVar PMID:28492532

Further genes annotated to more specific terms (6):
TRPV4, ACAN, COL27A1, PITX1, IDS, GNPTAB
